Transcription factor: NEUROD1 (neuronal differentiation 1)
Species: Homo sapiens
Database: TFLink, small-scale evidence

Targets (3):
- INS (insulin): inferred by curator [KEGG_via_DoRothEA, TRRUST]; PMID 16461554, 29087512, 27899662, 10545951
- SCT (secretin): chromatin immunoprecipitation assay, electrophoretic mobility shift assay, inferred by curator [HTRI, ReMap]; PMID 15118068, 29126285, 22900683
- IGFBP2 (insulin like growth factor binding protein 2): chromatin immunoprecipitation assay, electrophoretic mobility shift assay, inferred by curator [GTRD, HTRI]; PMID 19679880, 27924024, 22900683
